# Glomerular Filtration Rate

Organism: Homo sapiens
Source: DisGeNET, all sources
Class: Diagnostic Procedure

Score 0.1 to 0.3 (399):
ABO, ACVR2A, ACVR2B, AHR, ANGPT2, ARG1, RHOC, ARNT, ZFHX3, ATF1, BLK, BMP4, C2, C9, MPPED2, CA3, CA12, CACNA1S, CALR, CASP9, CBLB, COL4A1, COL4A2, COX6B1P3, CPS1,
CYP21A2, DAB2, DACH1, DAG1, DNASE1, DOCK3, DPEP1, E2F3, ERBB2, ERBB4, EYA4, ETV5, MECOM, FAP, FARSA, GAB1, GATM, GBA1LP, GCKR, GGT7, GNAS, GRB10, GSS, HBB, HTT,
HGFAC, NRG1, HLA-B, HLA-C, HNF4A, HOXD1, IGF1R, IGF2R, INHBC, ITIH4, KCNMA1, KCNQ1, LAMA5, LPP, LRP2, SMAD3, SMAD7, MANBA, MLLT3, ABCC1, MSRA, MTX1, MUC4, NEB, NEU1,
NFATC1, NFE2L2, NFKB1, NOS3, ORC4, PCK1, CHMP1A, PFKFB2, PIGC, PKD1, PKHD1, PRRX1, POR, PSPH, RAPSN, RGS12, RPA3, RPL3L, RREB1, SORT1, ATXN2, ATXN7, SIM1, SKIL, SLC6A13,
SLC8A1, SLC9A3, SLC15A2, SLC34A1, SLC22A2, SLC22A4, SOX5, SPTBN1, CDKL5, SVIL, SYN2, SYT1, TBX2, TFDP2, THBS3, TLL1, TUFM, UBE2D3, UBE2H, UMOD, VEGFA, VIL1, WNT7A, YY1, ALMS1,
TFEB, BRD3, H2BC4, PIP5K1B, PLA2G6, BCAR3, PIK3R3, PARG, DLEU2, MTMR3, FUBP3, NAT8, SLC7A6, INA, CACNA2D2, MFHAS1, TRIP12, ABCG2, BABAM2, FAM53B, USP34, GAB2, PSMD6, MED24, OSBPL2,
EXOG, WDR1, CASP8AP2, TRAP1, ARFRP1, RGS19, SPEG, SORBS1, CELF1, NFAT5, RAI1, PLAC1, SDCCAG8, ALDH1L1, TSPAN9, MRPS30, PPARGC1A, OGFR, WWP2, TRIM31, TPPP, SLC7A9, PMF1, ZFP30, R3HDM2,
WDR37, ABLIM3, RALY, MAPRE3, PDCD11, LIMCH1, NCOA6, SIPA1L3, RAD54L2, EPB41L3, MPRIP, LARP4B, PRRC2C, PLCB1, ASTN2, SMG6, CUX2, DNAJC16, CRTC1, GTPBP4, CLDN14, OSBP2, MAFF, ZNF318, SIN3A,
KBTBD2, LRIG1, SETBP1, DNM3, RAB11FIP5, PITPNC1, FBXL5, AK5, SH3YL1, SND1, AFF4, NDOR1, CRCP, MED4, HEMK2, TFCP2L1, CERS2, DMGDH, A1CF, SCAPER, TPRKB, IGF2-AS, NT5C3A, PRKAG2, SFMBT1,
DCDC2, SUFU, CDK12, BTBD1, LRP1B, A4GALT, MRPS21, PRMT7, HMGCLL1, EXOC6, SHLD2, INO80, ARL15, BCAS3, WBP1L, MFSD6, CASZ1, WIPI1, SLC47A1, PCMTD2, CARMIL1, UBAP2, BIN3, ZMAT5, TEX14,
SLC2A9, MAP3K7CL, COQ8A, FERRY3, PHTF2, JPH2, CEMIP, AHRR, MRTFA, SHROOM3, EPB41L5, KIAA1614, SUGP1, RRAGD, TRPV4, SENP2, THADA, GPSM3, STRA6, CSMD1, MTARC1, DEPTOR, IQCH, FBXL17, SLC13A3,
LPIN3, AFG2B, PPDPF, DHRS11, IRX1, BCL2L14, RNF128, MCPH1, NARS2, AGMAT, RABEP2, L2HGDH, NAA25, TRIM46, CWH43, MYO19, CHD9, EDEM3, IQCN, THSD7B, ZNF436, APOL3, OR52B5P, OR2B2, OR12D3,
SBF2, APH1B, TLN2, ITCH, OBSCN, SLC7A6OS, ARID5B, ZDHHC18, DYDC2, L3MBTL3, ZGPAT, USP38, MYPN, CEP89, WDR73, CGNL1, FBXL20, RERG, TMEM60, STON2, MLIP, IDI2, UBE2Q2, SLC25A26, NIBAN1,
CFAP70, DNAJC24, ZNF641, KLHDC7A, PIGU, CIMIP6, SLC9B2, CCDC26, MACROD2, DYDC1, MIPOL1, NRG4, AQP4-AS1, SLC9B1, KCTD7, SLC7A13, DGKH, EXD1, WBP2NL, QSOX2, ZNF585A, ALMS1P1, PDILT, TPCN2, SACK1B,
ZBTB38, WDR72, TRIM49B, MAMSTR, IZUMO1, SYPL2, UNC80, XKR6, PPM1J, ZNF260, MYBPHL, SIMC1, HEATR4, EEF1AKMT2, LINC02694, HAGLR, LINC00243, DNAJC9-AS1, CISD2, MIR3936HG, GSTA12P, SORD2P, INS-IGF2, UMAD1, ASTN2-AS1,
MIR29B2CHG, ZSCAN16-AS1, TMEM239, LINC02532, USP2-AS1, LINC01301, RNF32-DT, MIR3681HG, HOXD-AS2, TARID, SDCBP2-AS1, PMF1-BGLAP, RPS10-NUDT3, DIO2-AS1, CA3-AS1, CTXND2, LINC01804, TSBP1-AS1, B4GALT1-AS1, AK6, LINC02340, ASIC4-AS1, TMEM252-DT, MPPED2-AS1

UMLS: C0017654
